ZNF813 (zinc finger protein 813)
Homo sapiens, ChEA3 tissue library, retina

Content: genes co-expressed with the factor in samples of this tissue

Co-expressed genes (300):
ZNF674, ZNF28, ZNF70, C5orf22, PEX26, ZNF347, ZNF426, ZNF765, ZNF766, ZNF814, DZANK1, GSDMB, ZNF850, PTGES3L, ZNF114, ZNF284, CTD-2542C24.2, SPDYE16, HERC2P4, MTND2P40, ZNF430, ZNF225, TCEANC2, FAR2P4, CFLAR,
ZNF826P, AP000347.2, ZNF431, KLF8, ZNF234, USP41P, ZNF8, PAXIP1, GK5, NBPF1, TPM3P9, ARL10, ZNF442, TAF8, RP11-98J23.1, ZNF546, RSPRY1, LINC02210, ZNF621, ZNF383, C15orf40, HCAR1, WT1, ZNF233, ZNF100,
CSPG4P12, ASCC1, KCTD19, SLC35A3, GPR82, ZNF562, ZNF224, C2orf92, ZNF19, SNX18P3, ZNF585A, CDH26, ZNF840P, AGO2, NPIPB4, ZNF26, RHEX, SLC35D4, CCL28, OR2A9P, SPDYE3, GOLGA2P5, HEMK1, DNM1P51, RP11-52B19.10,
AC008132.13, GOLGA8J, RP11-574E24.3, ZKSCAN3, ZNF527, ZNF429, RBM28, TPTEP1, AGXT, ASB18, ZNF321P, CYB5R5, ZBTB8A, IZUMO1, RP11-381O7.3, ZNF506, ZBTB8B, ZNF493, GTF2IP20, RAD51D, ZNF286B, C5AR2, ADAT2, KRABD5, NIBAN3,
ALG13, PXMP4, ARHGAP28, MPV17L, RP11-382D8.5, ZNF793, ZNF320, SLFN13, LILRA1, ZDHHC15, RP3-449O17.1, BRDT, ZNF101, CMC2, PIWIL3, CLEC17A, RP11-286N22.8, METTL8, FAM227A, SFT2D2, NBPF9, ZSCAN5A, SH2D3A, KATNAL2, ZNF585B,
AC024560.3, AL353898.1, LHFPL5, GUCY1B2, CRIPAK, HLA-L, RPL23AP82, ZNF445, SPDYE11, LIN28A, CYP4F35P, PNLIPRP1, PDE10A, NLRP8, CEP43, RP11-266I3.1, SNX20, ZNF567, TFPI, SDR9C7, LINC00680, CLEC2D, ASB4, F2RL3, BX004987.1,
GPR141, CRYBB2P1, FAM153CP, PGBD2, OR7D2, MPIG6B, SRD5A1, RP11-1023L17.2, FIRRM, RFX2, RP3-454G6.2, CFAP144P1, AADACL3, HOXB13, TMEM236, ANGPT4, EYA3, FAM221A, CHST6, ZSCAN30, CYP4A11, ZNF788P, MUC12, CEACAM22P, FUT2,
USP18, AC007875.2, HINFP, SCIMP, TRIM73, CYP4F30P, CYB5A, TRIM53AP, MORN3, B3GNT5, CYP2B6, ZNF556, TMEM154, ACSF3, IYD, RP11-421K23.1, P2RX4, CCDC30, CECR7, EP400P1, ZNF675, ALOX12P2, PRR27, LY6G6E, IL12RB1,
KLK3, TCF23, TMEM213, KLKP1, SLC35E3, ZNF66, C1orf87, DUSP18, ADGRD2, NMNAT1, MTCO3P17, ZNF891, MTATP6P20, MTO1, HELB, ZNF829, TLR10, SPDYE10, CHP2, IGFN1, ZNF630, PPHLN1, RP11-294O2.1, B4GALNT2, NXNL2,
HLA-DPB2, PRDM7, SYT15, MTCYBP5, C8orf34, AR, XRCC2, MAS1, TEX10, ERVW-1, FBXO24, MYCBPAP, NFX1, DNAJC10, INO80C, ZNF7, SPINK9, CD1C, REDIC1, KCNV1, PPP5D1P, SPN, AC073065.3, SACK1F, CYB5R4,
CTB-159G17.3, NPAP1, ZNF200, ZNF665, PRND, NOS2P3, DNM1P46, KRT26, KCNMB1, OR7E94P, SZT2, IDO2, TMEM106A, CCDC125, TMEM116, AC008072.1, MGAT4D, HYKK, DBT, HTR3B, RPS6KA5, RP11-849H4.2, FBXW10, INKA2, ANKRD13C-DT,
ZNF571, SNTN, TMC2, STAG3L3, IL1RAP, CCDC200, RP11-814E24.1, DIPK2B, SHISAL2A, TMPRSS2, CA5A, ZNF726, FBXL2, ZNF419, C12orf76, PCDHB1, SIGLEC8, GYG2P1, TREML1, TMC3, RP11-153I24.5, RP11-346I3.2, NEDD4, CSF2RA, KCTD9P5
